# ERG-20887958-HPC-7-MOUSE

Organism: Mus musculus (genes given as human orthologs)
Source: Harmonizome dataset ChEA Transcription Factor Binding Site Profiles
Set type: transcription factor binding site profile
Association: gene-transcription factor binding site profile associations from low-throughput or high-throughput transcription factor functional studies
Measurement: association by data aggregation

Genes (1877):
AAGAB, AAR2, AARS2, ABCC1, ABCG1, ABHD1, ABHD11, ABHD13, ABHD15, ABHD17B, ABHD5, ABI2, ABRAXAS2, ACADSB, ACAP3, ACBD3, ACBD5, ACKR4, ACO1, ACOT9, ACSL1, ACSL5, ACTL6A, ACTR5, ACTR8,
ACVR2A, ADAM10, ADAT2, ADCK2, ADCY6, ADGRE4P, AEN, AFMID, AGBL3, AGBL5, AGPAT1, AGPAT4, AGPAT5, AGPS, AIRIM, AK2, AKAIN1, AKAP9, AKIP1, AKIRIN2, ALDH4A1, ALDH9A1, ALG1, ALG10B, ALG11,
ALG14, ALG5, ALG8, ALKBH8, ALMS1, ALOX5AP, AMMECR1L, AMZ2, ANAPC13, ANKFY1, ANKH, ANKRD27, ANO8, ANP32B, ANP32E, ANXA11, AP2S1, AP4E1, AP4M1, AP4S1, AP5B1, AP5M1, APBB1IP, ARF6, ARFGAP2,
ARHGAP30, ARHGAP45, ARHGEF2, ARID4A, ARID5A, ARL10, ARL11, ARL14EPL, ARL4D, ARL6IP4, ARL8A, ARMCX1, ARNT, ARPC4, ARPC5, ARPP19, ASB1, ASB3, ASCC1, ASCC3, ASF1B, ASIC4, ASPM, ASPSCR1, ASXL1,
ATF4, ATF7IP, ATG2A, ATG3, ATG4C, ATG4D, ATG5, ATG7, ATIC, ATL1, ATMIN, ATP10A, ATP10D, ATP13A1, ATP13A2, ATP5F1A, ATP5F1D, ATP6V0E1, ATP6V1B2, ATP6V1C1, ATP6V1F, ATP6V1G1, ATPAF1, ATPSCKMT, ATRIP,
ATXN7, ATXN7L1, AUNIP, AURKB, AVL9, AZI2, B3GLCT, B4GALT3, BABAM1, BACH1, BAG6, BAIAP2, BAMBI, BANP, BAP1, BATF3, BBC3, BBS12, BBS5, BCAS2, BCAT2, BCKDK, BCL11A, BCL7A, BCLAF1,
BCO2, BFAR, BICD1, BICD2, BLMH, BLOC1S6, BLTP1, BLTP3A, BLVRA, BMPR2, BPGM, BRAT1, BRCC3, BRK1, BRPF1, BSDC1, BSG, BTG1, BTNL2, BUB3, C11orf58, C11orf68, C11orf71, C12orf43, C12orf56,
C16orf54, C17orf100, C19orf81, C1GALT1, C1orf74, C2orf42, C2orf68, C5orf15, C5orf24, C6orf118, C6orf89, C7orf25, C8orf48, CAB39L, CABCOCO1, CABLES1, CACTIN, CALU, CAMSAP2, CAND2, CAPN1, CAPN7, CARNMT1, CASD1, CASP6,
CASP7, CASP8, CASP9, CBFB, CBLC, CBR4, CBX1, CBX2, CBY1, CCAR2, CCDC12, CCDC125, CCDC14, CCDC142, CCDC159, CCDC171, CCDC174, CCDC25, CCDC50, CCDC6, CCDC71, CCDC71L, CCDC87, CCDC93, CCDC97,
CCL2, CCM2, CCNC, CCND3, CCNDBP1, CCNG2, CCNJL, CCNK, CCNO, CCNT2, CCNYL1, CCT7, CD151, CD164, CD200R1, CD244, CD320, CD34, CD4, CD84, CDC25B, CDC42BPG, CDC42EP1, CDC7, CDCA7,
CDCA7L, CDK17, CDK4, CDK8, CDKN1A, CDNF, CDS2, CEBPB, CELA1, CENPA, CENPN, CEP15, CEP19, CEP192, CEP250, CEP55, CERCAM, CERS4, CERS6, CERT1, CETN3, CFL1, CFLAR, CHAF1B, CHAMP1,
CHCHD1, CHCHD5, CHCHD7, CHD1, CHD4, CHD7, CHEK2, CHKA, CHMP1B, CHRAC1, CHST12, CHSY1, CHURC1, CIAO2A, CIAO3, CIC, CIRBP, CIROZ, CLASP1, CLHC1, CLIC5, CLK2, CLN8, CLPB, CLPP,
CLPX, CLSPN, CLYBL, CMAS, CMPK2, CMTR2, CNBD2, CNEP1R1, CNIH3, CNIH4, CNNM3, CNNM4, CNOT11, CNOT3, CNR2, CNTLN, COA4, COASY, COG5, COL14A1, COLGALT1, COLGALT2, COMMD5, COMMD7, COPB2,
COPS4, COPS6, COPS7B, COPS8, COQ10B, COQ8B, COX11, COX14, COX5B, CPEB2, CPOX, CRCP, CREBRF, CREBZF, CREG1, CRIPT, CRYZ, CS, CSNK1G3, CSNK2A1, CSTB, CSTF2T, CTC1, CTDSP1, CTDSP2,
CTNNB1, CTR9, CTSB, CTU1, CUL7, CUX1, CWC15, CYB5B, CYB5R1, CYFIP1, CYP20A1, CYTH4, CZIB, D2HGDH, DAAM1, DAND5, DBR1, DBT, DCAF11, DCAF13, DCAF17, DCAF7, DCAF8, DCP1A, DCP1B,
DCP2, DCTD, DCTN5, DDA1, DDOST, DDX11, DDX31, DDX39A, DDX39B, DDX49, DDX59, DENND10, DENND2B, DENND2D, DENND4C, DENND6A, DENND6B, DERA, DESI2, DHCR24, DHFR, DHRS7B, DHRS9, DIMT1, DKC1,
DLEC1, DLST, DLX1, DMRTA2, DNAAF10, DNAJA3, DNAJB1, DNAJB14, DNAJB6, DNAJC10, DNAJC5, DNAJC8, DNAL1, DNASE1L1, DNASE2, DNM2, DNMT3A, DOK2, DOP1B, DPCD, DPH7, DPM2, DPM3, DR1, DRC8,
DSCR8, DTD1, DTWD1, DTX2, DUSP10, DUSP2, DUSP28, DUSP4, DUSP5, DYNLRB1, DYNLT1, DYNLT2B, E2F6, E2F7, EBNA1BP2, ECHDC1, ECI1, EDC3, EEF1B2, EEF1G, EEF2, EEIG1, EFR3A, EGR1, EIF1AD,
EIF1AX, EIF1AY, EIF1B, EIF2AK3, EIF2AK4, EIF2B5, EIF3B, EIF4E2, EIF4ENIF1, EIF4G1, EIF5B, ELAC2, ELL2, ELMO3, ELOVL5, ELOVL6, ELOVL7, ELP6, EMB, EMC2, EML3, ENDOG, ENDOV, ENOPH1, ENSA,
ENTPD4, ENTPD7, ENY2, EPC2, EPHB4, EPM2A, EPM2AIP1, ERCC1, ERCC4, ERCC5, ERCC6, ERCC6L2, ERCC8, ERO1B, ERP29, ESRRG, ETFRF1, ETNK1, ETV6, EVA1B, EXD2, EXOG, EXOSC10, EXOSC2, EXOSC4,
EXOSC5, EXOSC6, EXOSC7, EXOSC9, EYA3, F12, F2RL2, F5, FAAP100, FAAP20, FADS1, FADS2, FADS3, FAF1, FAM107B, FAM120B, FAM174A, FAM174C, FAM181B, FAM217B, FAM220A, FAM234B, FAM43A, FAM53B, FAM53C,
FAM76B, FAM8A1, FAM91A1, FANCL, FAR1, FARP2, FASTKD2, FASTKD4, FAU, FBXL14, FBXL4, FBXL8, FBXO21, FBXO22, FBXO25, FBXO36, FBXO48, FBXO8, FBXW5, FCF1, FGD2, FGFR1, FGFR1OP2, FHIP2A, FHL3,
FIP1L1, FIS1, FMN2, FMR1, FNDC11, FOSL2, FOXK2, FRAT1, FUCA1, FUCA2, FUS, FUT8, FZD2, G2E3, GABARAP, GABARAPL2, GABBR1, GALNT1, GALNT11, GALNT2, GALNT4, GALT, GANC, GARS1, GATA2,
GCLM, GCN1, GDI1, GDPD5, GEM, GFM2, GGT5, GIMAP1, GINS1, GJD3, GLCCI1, GLE1, GLIPR2, GLMP, GLRX2, GLUL, GMIP, GMPPA, GMPR, GMPS, GNA13, GNG10, GNG11, GNG5, GNL1,
GNL2, GNPAT, GOLGA2, GOLGA3, GOLPH3, GON4L, GPAA1, GPANK1, GPAT3, GPATCH3, GPATCH4, GPD1, GPD2, GPR107, GPSM3, GPX4, GRHPR, GRIPAP1, GRK5, GRM4, GRN, GRPEL1, GSE1, GSG1, GSKIP,
GSR, GSTO1, GTF2A2, GTF2B, GTF2H5, GTSE1, GZF1, H1-0, H1-1, H1-3, H2AC12, H2AC13, H2AC14, H2AC15, H2AC20, H2AC25, H2AC4, H2AJ, H2AX, H2BC11, H2BC13, H2BC15, H2BC21, H2BC3, H2BC4,
H2BC8, H2BC9, H2BP2, H3C1, H3C11, H3C2, H3C3, H3C4, H3C6, H3C8, H4C1, H4C11, H4C12, H4C14, H4C16, H4C2, H4C3, H4C4, H4C6, H4C8, HACE1, HAPSTR1, HBP1, HCFC2, HCLS1,
HDDC2, HEATR6, HEMK2, HERC1, HERC5, HERPUD1, HEXA, HEXD, HGH1, HGS, HHEX, HIC1, HIF1A, HIGD2A, HIVEP1, HLA-DMA, HM13, HMCES, HMG20A, HMGA1, HMGB2, HMGCL, HMGXB3, HMOX1, HNRNPH1,
HNRNPL, HNRNPR, HOXD8, HPCAL1, HPF1, HPRT1, HPS6, HSD17B4, HSD3B7, HSPA5, HSPA8, HSPB9, HSPBAP1, HTT, HUWE1, ICAM4, ICMT, IDH3A, IDH3B, IDI1, IER3IP1, IFFO1, IFIT2, IFITM2, IFNAR2,
IFNGR1, IFT122, IFT140, IFT52, IGFBP4, IL10RB, IL17RA, IL18RAP, IL21R, IL3RA, IL6, IL6ST, ILF3, IMMT, IMP3, IMPA2, INF2, ING3, INPP5D, INTS14, INTS4, INVS, IPO5, IQCB1, IRAK1BP1,
IREB2, IRF1, IRF2BP1, IRF9, ISL2, ITCH, ITGA4, ITGA6, ITGAD, ITGB3, ITM2C, ITPR1, ITPR3, ITPRID2, IVNS1ABP, IZUMO4, JMJD7, JMJD8, JTB, KAT2B, KAT6B, KATNA1, KATNIP, KBTBD7, KBTBD8,
KCTD2, KCTD21, KCTD7, KCTD9, KDELR2, KDM1B, KDM5A, KDM5C, KHDC4, KHNYN, KIAA0319L, KIAA0586, KIAA2013, KICS2, KIF21B, KIF3A, KIZ, KLC1, KLF11, KLHDC1, KLHL15, KLHL24, KLHL25, KLHL27, KLHL36,
KLHL42, KMT5A, KMT5C, KNSTRN, KPNA1, KPTN, KRABD3, KRIT1, KTI12, KYAT3, L3MBTL2, LAMP1, LAMTOR1, LAMTOR4, LAMTOR5, LAP3, LAPTM4B, LARP4, LARS2, LCLAT1, LDAH, LDLR, LEO1, LEPROT, LIAS,
LIMD2, LIMS1, LIN9, LIPT1, LIPT2, LLGL1, LLPH, LMBRD1, LOC100129361, LOC102288414, LONP1, LPAR6, LPGAT1, LPIN2, LPO, LRCH3, LRFN1, LRP11, LRR1, LRRC20, LRRC24, LRRC56, LRRC8B, LRRCC1, LRRFIP1,
LRRK2, LRWD1, LSM10, LTAP1, LUC7L, LY96, LYL1, LYPLA1, LYRM2, LYSET, MAD2L2, MAFF, MAIP1, MALT1, MAN2B1, MANBA, MANBAL, MAP1A, MAP1S, MAP2K3, MAP2K7, MAP3K20, MAP3K3, MAP4, MAP7,
MAPK14, MAPK9, MAPRE1, MARCKSL1, MATCAP2, MBLAC1, MCEE, MCL1, MCM5, MCOLN1, MCPH1, MCTP1, MCTS1, MCTS2, MDH2, MECR, MED13L, MED28, MED7, MED8, MED9, MELK, MESD, METAP1D, METTL17,
METTL18, METTL23, METTL26, METTL2A, METTL8, METTL9, MFN1, MFSD12, MGA, MGAT1, MGAT2, MGAT5, MIB1, MICAL1, MICALL1, MICU1, MIER1, MIER3, MIMS2, MINPP1, MIOS, MIPEP, MIR27A, MIR33A, MIR423,
MIR718, MKS1, MLYCD, MNS1, MOB1B, MOB3C, MON1B, MORC3, MPC1, MPC2, MPG, MPND, MPRIP, MRE11, MRM3, MRPL10, MRPL14, MRPL23, MRPL28, MRPL33, MRPL36, MRPL4, MRPL44, MRPL55, MRPL57,
MRPS15, MRPS31, MRPS5, MRRF, MSANTD1, MSL1, MSL2, MSN, MSRB2, MTA2, MTA3, MTDH, MTF1, MTFMT, MTFR1, MTFR2, MTG1, MTG2, MTHFD1, MTHFD2L, MTMR2, MTNAP1, MTO1, MTPAP, MTRF1L,
MTRFR, MTX2, MUCL3, MUL1, MVB12A, MYBL2, MYC, MYL12B, MYL4, MYO1H, MYO6, MYPOP, NAA20, NAA25, NACA, NAGK, NAGLU, NAMPT, NANOS1, NANS, NAP1L4, NAPSA, NARF, NARS2, NBEAL1,
NBN, NBR1, NCAPH2, NCBP1, NCBP3, NCOA3, NDC1, NDFIP1, NDFIP2, NDUFA11, NDUFA7, NDUFAF3, NDUFC2, NDUFV3, NEDD4, NEK1, NEMP2, NEU1, NFIX, NFRKB, NFU1, NFX1, NGLY1, NGRN, NHERF1,
NHLRC2, NIBAN1, NIBAN2, NINJ1, NIPSNAP2, NIPSNAP3B, NKAP, NME7, NOCT, NOL12, NOLC1, NOM1, NOP9, NOTCH4, NPAT, NR2C1, NR2C2, NR2C2AP, NRAP, NRAS, NRDC, NRM, NRP2, NSUN2, NT5DC3,
NT5M, NUBP1, NUBPL, NUCKS1, NUDT16L1, NUDT18, NUDT5, NUDT8, NUFIP1, NUMA1, NUP155, NUP93, NUPR2, NUS1, NXF1, NXT2, OCEL1, OCIAD1, ODAD4, ODC1, ODF2L, OGDH, OGFOD2, OGFR, ORAI3,
ORC6, OSBP, OSBPL2, OSGEPL1, OSTM1, OTUD5, OXA1L, OXCT1, P4HA1, PAICS, PAIP1, PALLD, PALS2, PANK2, PANK4, PAOX, PAQR7, PARM1, PARP1, PARP11, PARP4, PARP9, PATL1, PATZ1, PBRM1,
PCBD2, PCDH7, PCIF1, PCK2, PCM1, PCMTD1, PDCD11, PDIA6, PDK1, PDP2, PDSS1, PDXP, PEF1, PELI1, PEPD, PET117, PEX11B, PEX19, PEX6, PF4, PFDN5, PFN1, PGGHG, PGLS, PGM1,
PGM2L1, PHAF1, PHAX, PHB1, PHF12, PHF14, PHF20, PHLDA1, PHTF1, PI16, PI4K2A, PI4K2B, PIAS2, PIAS3, PICK1, PIGK, PIGS, PIGT, PIM2, PIP5K1C, PITPNA, PITRM1, PKD1, PKMYT1, PKNOX1,
PLCG1, PLCG2, PLD4, PLEKHA4, PLEKHH1, PLIN1, PLPBP, PLPP5, PLSCR1, PLSCR4, PLXNA2, PLXNA3, PMPCB, PMS2, PMVK, PNKP, PNP, PNPLA2, PNPLA8, POC1A, POFUT4, POGZ, POLL, POLR1B, POLR1F,
POLR2C, POLR2J, POLR2K, POLR3K, POP1, PPAN, PPIB, PPIL6, PPP1CB, PPP1R10, PPP1R15B, PPP1R7, PPP2R1B, PPP3CA, PPP6R2, PPRC1, PPT1, PRDX1, PREP, PRKAA1, PRKAB2, PRKAR1A, PRKDC, PRMT1, PRMT3,
PRMT9, PRNP, PRORP, PRPF39, PRPF8, PRPS1, PRR7, PRTG, PRTN3, PSAP, PSMA2, PSMA5, PSMB2, PSMC3, PSMD3, PSMD9, PSMG4, PSRC1, PSTK, PSTPIP1, PTAFR, PTDSS1, PTER, PTGES3, PTGR2,
PTGR3, PTGS1, PTP4A2, PTPA, PTPN22, PTPRA, PTPRE, PTPRVP, PTTG1IP, PUM1, PURB, PUS10, PUS3, PXN, PYROXD1, QTRT1, R3HCC1L, R3HDM1, RAB22A, RAB26, RAB27A, RAB29, RAB2A, RAB33B, RAB35,
RAB38, RAB3GAP1, RAB3IL1, RAB4A, RAB8A, RABEP1, RABEP2, RABIF, RAD23B, RAE1, RALGAPB, RALY, RAMAC, RAMP2, RANBP2, RAP2B, RAPGEF3, RASA4, RASL10A, RBM12B, RBM22, RBM25, RBM45, RBMX2, RBPMS2,
RC3H1, RCN2, RCOR1, RCOR2, RDH12, RDH14, RDH5, RDX, RELCH, RESF1, RETREG2, RFC2, RFC4, RFK, RFX1, RGP1, RHBDD2, RHOH, RIC8B, RIF1, RIOX1, RIOX2, RIPOR1, RMC1, RMDN1,
RMI1, RMI2, RMP64, RMRP, RNASEH1, RNASEH2B, RNASEH2C, RNF103, RNF113A, RNF114, RNF122, RNF13, RNF135, RNF138, RNF145, RNF150, RNF167, RNF170, RNF19B, RNF215, RNF34, RNF4, RNF40, RNF41, RNGTT,
RNMT, RNPS1, RNU11, RNU12, RNU7-1, RPA2, RPL10, RPL10A, RPL13, RPL14, RPL17, RPL21, RPL22, RPL24, RPL26, RPL35A, RPL37A, RPL4, RPL5, RPL7A, RPL7L1, RPLP0, RPN1, RPN2, RPP14,
RPPH1, RPS15, RPS16, RPS19BP1, RPS21, RPS23, RPS24, RPS27L, RPS5, RPSA, RPUSD2, RRM1, RRM2, RRS1, RSBN1, RSPH3, RSPRY1, RTN4, RTN4IP1, RTTN, RUFY2, RUMY1, RUVBL1, S100A13, S100A4,
S1PR4, SAMD8, SAMM50, SARAF, SAXO6, SCAMP2, SCAMP3, SCAMP4, SCAP, SCARNA17, SCARNA2, SCD5, SCFD1, SCGB1C1, SCLY, SCMH1, SCML4, SCRN2, SCUBE1, SDC1, SDCCAG8, SDF4, SDHB, SEC11C, SEC23B,
SEC23IP, SEC61B, SEC62, SEH1L, SELENOS, SELENOT, SEMA7A, SEPTIN7, SEPTIN8, SERF1A, SERHL, SERPINB2, SERPINB9, SERPINI1, SERTAD1, SERTAD2, SESN1, SESN3, SET, SETD6, SETX, SF1, SF3A1, SFPQ, SFXN1,
SFXN2, SGF29, SGSM3, SH2D5, SH3BP1, SHANK1, SHC1, SHISA2, SHPK, SHPRH, SIK3, SIKE1, SIPA1L1, SIRPA, SIT1, SIX5, SKA2, SKIC3, SKP1, SLAIN2, SLC19A2, SLC1A5, SLC20A2, SLC25A12, SLC25A24,
SLC25A26, SLC25A40, SLC30A6, SLC35A2, SLC35A4, SLC35B4, SLC43A2, SLC43A3, SLC45A3, SLC5A3, SLC66A2, SLC8B1, SLC9D1, SLF2, SLTM, SLU7, SMARCAD1, SMARCAL1, SMARCC1, SMARCC2, SMC1A, SMC2, SMC6, SMG5, SMG6,
SMIM12, SMIM20, SMO, SMPD1, SMYD4, SMYD5, SNAPC3, SNAPC5, SNIP1, SNORA16A, SNORA17A, SNORA78, SNORD49A, SNORD55, SNRK, SNRNP25, SNRNP35, SNRNP48, SNRPA1, SNTB2, SNX13, SNX2, SNX24, SNX30, SNX4,
SOAT2, SOD1, SOD2, SORD, SP140, SPAG1, SPAG4, SPATS2, SPG7, SPIRE2, SPOP, SPRTN, SPSB3, SPTBN4, SQLE, SRD5A3, SREBF2, SRI, SRP19, SRP54, SRP9, SRPRA, SRRM2, SRSF10, SRSF2,
SRSF4, SRSF5, SRSF6, SSBP2, ST7L, STARD3, STARD7, STAT2, STAT4, STAT6, STIM1, STIMATE, STK10, STK16, STK35, STK40, STMN1, STRADB, STRAP, STRIP2, STUM, STX16, STX18, STX1B, SUCLA2,
SUCLG1, SUFU, SUGP1, SUGP2, SUN1, SUPT3H, SURF1, SV2A, SWAP70, SYNRG, TAB1, TACC3, TACO1, TADA1, TAF1, TAF1D, TAFAZZIN, TAGLN2, TALDO1, TAMALIN, TANK, TAP2, TAPBP, TARS3, TAS1R3,
TASOR, TAX1BP1, TBC1D1, TBC1D20, TBC1D30, TBC1D31, TBC1D9, TBC1D9B, TBCA, TBCC, TBP, TBX3, TCAM1P, TCERG1, TCHP, TDP2, TEN1, TERF1, TERF2IP, TES, TESMIN, TFDP2, TFEB, TGFBR1, TGIF2,
THAP6, THEM6, THNSL1, THPO, THTPA, TIA1, TICRR, TIFA, TIGD2, TIMM10B, TIMM17B, TIMM22, TIMM29, TIMM8B, TIPIN, TKT, TLCD1, TLCD3A, TM2D2, TM2D3, TM6SF1, TM9SF4, TMBIM6, TMCO1, TMED9,
TMEM106B, TMEM123, TMEM128, TMEM143, TMEM14A, TMEM154, TMEM160, TMEM161B, TMEM165, TMEM167A, TMEM185B, TMEM208, TMEM223, TMEM256, TMEM258, TMEM260, TMEM35B, TMEM42, TMEM43, TMEM60, TMEM62, TMEM63A, TMEM80, TMEM86A, TMEM87B,
TMEM9, TMEM94, TMX3, TNFSF9, TNK1, TNKS2, TNNI2, TNNI3, TNNT1, TNPO2, TNRC6A, TOMM70, TOP1, TOR2A, TOX4, TP53, TP53BP2, TP53I13, TPM4, TPRN, TPT1, TRAF3IP2, TRAIP, TRAPPC1, TRAPPC2L,
TRAPPC5, TRAPPC6A, TREML2, TRIAP1, TRIM11, TRIM16, TRIM24, TRIM25, TRIM26, TRIM28, TRIM33, TRIM37, TRIM58, TRIM7, TRIP10, TRIR, TRMT1, TRMT61A, TRMU, TRNAU1AP, TRPT1, TRUB1, TSC1, TSLIG2, TSLIG3B,
TSPAN4, TSPAN5, TSPOAP1, TSPYL4, TSR1, TTC21A, TTC33, TTC39C, TTC7A, TTK, TTL, TTLL4, TTYH2, TUBA8, TUBG1, TUBGCP4, TUFM, TUT1, TVP23B, TWF2, TXNDC15, TXNL4A, TXNRD1, TXNRD2, TYSND1,
U2AF2, UBAP1, UBASH3A, UBB, UBE2F, UBE2G2, UBE2K, UBE2R2, UBFD1, UBP1, UBQLN4, UBXN2B, UCP2, UHRF2, ULK3, UNG, UQCC4, UQCRC1, USB1, USE1, USO1, USP16, USP19, USP33, USP37,
USP4, USP48, USPL1, UTP14C, UVSSA, VAMP1, VAPB, VARS1, VAV3, VCL, VDAC2, VEGFC, VEZF1, VHL, VIPR1, VIPR2, VIRMA, VMP1, VPS16, VPS33B, VPS35L, VPS36, VPS37C, VPS50, VPS8,
VWA8, WAPL, WARS2, WASHC4, WBP1L, WDR11, WDR24, WDR25, WDR36, WDR41, WDR48, WDTC1, WHAMM, WRAP73, WSB2, WWP2, XBP1, XIAP, XPO1, XRCC5, XRCC6, XTBD1, XYLB, YEATS2, YIPF6,
YKT6, YME1L1, YOD1, YTHDF3, YWHAE, YWHAH, ZBTB1, ZBTB11, ZBTB39, ZBTB44, ZBTB7A, ZBTB9, ZC2HC1A, ZC3H18, ZCCHC14, ZCCHC2, ZCCHC7, ZCWPW1, ZDHHC13, ZDHHC2, ZFAND2B, ZFAND4, ZFC3H1, ZFR, ZFR2,
ZFYVE19, ZFYVE27, ZGPAT, ZKSCAN1, ZMAT2, ZMIZ1, ZMYM2, ZNF174, ZNF18, ZNF180, ZNF184, ZNF208, ZNF212, ZNF235, ZNF267, ZNF275, ZNF280B, ZNF296, ZNF317, ZNF341, ZNF346, ZNF358, ZNF382, ZNF395, ZNF414,
ZNF446, ZNF511, ZNF512, ZNF519, ZNF524, ZNF526, ZNF563, ZNF565, ZNF574, ZNF580, ZNF592, ZNF606, ZNF628, ZNF7, ZNF710, ZNF780A, ZNF790, ZNF830, ZNF846, ZNF865, ZNRF2, ZPR1, ZRSR2P1, ZSCAN12, ZSCAN21,
ZSWIM1, ZSWIM3

Study: PMID:20887958
